# NUPR1 (nuclear protein 1, transcriptional regulator)

Organism: Homo sapiens
Source: RegNetwork

Targets (6):
MSL1, BCL2L1, TP53, EP300, PAXIP1, CDKN1A
